Gene list: transmembrane receptor protein kinase activity
Species: Homo sapiens
Database: Harmonizome dataset GO Molecular Function Annotations 2015
Description: Combining with a signal and transmitting the signal from one side of the membrane to the other to initiate a change in cell activity by catalysis of the reaction: a protein + ATP = a phosphoprotein + ADP. (Gene Ontology, GO_0019199)
Link: http://amigo.geneontology.org/amigo/term/GO:0019199
Set type: molecular function

Genes (79):
- CRIM1 (cysteine rich transmembrane BMP regulator 1)
- FGFR1 (fibroblast growth factor receptor 1)
- EPHA3 (EPH receptor A3)
- BMPR1A (bone morphogenetic protein receptor type 1A)
- EPHB3 (EPH receptor B3)
- BMPR1B (bone morphogenetic protein receptor type 1B)
- DDR2 (discoidin domain receptor tyrosine kinase 2)
- ROR2 (ROR family WNT receptor 2)
- NRP1 (neuropilin 1)
- EGFR (epidermal growth factor receptor)
- AXL (AXL receptor tyrosine kinase)
- MET (MET proto-oncogene, receptor tyrosine kinase)
- FGFR4 (fibroblast growth factor receptor 4)
- INSRR (insulin receptor related receptor)
- EPHA4 (EPH receptor A4)
- NRP2 (neuropilin 2)
- BMPR2 (bone morphogenetic protein receptor type 2)
- TGFBR3 (transforming growth factor beta receptor 3)
- IGF2R (insulin like growth factor 2 receptor)
- TYRO3 (TYRO3 protein tyrosine kinase)
- TGFBR1 (transforming growth factor beta receptor 1)
- NTRK1 (neurotrophic receptor tyrosine kinase 1)
- EFNA4 (ephrin A4)
- ACVR1B (activin A receptor type 1B)
- EPHB6 (EPH receptor B6)
- EPHA10 (EPH receptor A10)
- EPHA7 (EPH receptor A7)
- ACVRL1 (activin A receptor like type 1)
- PDGFRL (platelet derived growth factor receptor like)
- PDGFRA (platelet derived growth factor receptor alpha)
- RYK (receptor like tyrosine kinase)
- EFNB3 (ephrin B3)
- FGFR2 (fibroblast growth factor receptor 2)
- ROR1 (ROR family WNT receptor 1)
- INSR (insulin receptor)
- RET (ret proto-oncogene)
- LTBP4 (latent transforming growth factor beta binding protein 4)
- EPHA1 (EPH receptor A1)
- PDGFRB (platelet derived growth factor receptor beta)
- TRIM27 (tripartite motif containing 27)
- FGFRL1 (fibroblast growth factor receptor like 1)
- EPHA6 (EPH receptor A6)
- EPHA8 (EPH receptor A8)
- LTBP1 (latent transforming growth factor beta binding protein 1)
- ACVR1C (activin A receptor type 1C)
- EPHB2 (EPH receptor B2)
- EPHA2 (EPH receptor A2)
- AMHR2 (anti-Mullerian hormone receptor type 2)
- NPTN (neuroplastin)
- IGF1R (insulin like growth factor 1 receptor)
- MERTK (MER proto-oncogene, tyrosine kinase)
- LTK (leukocyte receptor tyrosine kinase)
- MUSK (muscle associated receptor tyrosine kinase)
- ACVR1 (activin A receptor type 1)
- EFNA3 (ephrin A3)
- KDR (kinase insert domain receptor)
- CSF1R (colony stimulating factor 1 receptor)
- EFEMP1 (EGF-like fibulin extracellular matrix protein 1)
- KIT (KIT proto-oncogene, receptor tyrosine kinase)
- NTRK3 (neurotrophic receptor tyrosine kinase 3)
- FLT4 (fms related receptor tyrosine kinase 4)
- EPHB1 (EPH receptor B1)
- FLT1 (fms related receptor tyrosine kinase 1)
- FGFR3 (fibroblast growth factor receptor 3)
- EPHB4 (EPH receptor B4)
- EPHA5 (EPH receptor A5)
- ROS1 (ROS proto-oncogene 1, receptor tyrosine kinase)
- TIE1 (tyrosine kinase with immunoglobulin like and EGF like domains 1)
- MST1R (macrophage stimulating 1 receptor)
- DDR1 (discoidin domain receptor tyrosine kinase 1)
- ERBB2 (erb-b2 receptor tyrosine kinase 2)
- FLT3 (fms related receptor tyrosine kinase 3)
- ACVR2B (activin A receptor type 2B)
- ERBB4 (erb-b2 receptor tyrosine kinase 4)
- TEK (TEK receptor tyrosine kinase)
- ACVR2A (activin A receptor type 2A)
- NTRK2 (neurotrophic receptor tyrosine kinase 2)
- TGFBR2 (transforming growth factor beta receptor 2)
- ALK (ALK receptor tyrosine kinase)
